Serotonin transporter activity
Homo sapiens, Enrichr library BioPlanet 2019

Set type: genes taking part in a curated pathway
Resource: https://tripod.nih.gov/bioplanet/

Genes (11):
- EFCAB13 (EF-hand calcium binding domain 13)
- IL1B (interleukin 1 beta)
- ITGB3 (integrin subunit beta 3)
- MAOA (monoamine oxidase A)
- NOS1 (nitric oxide synthase 1)
- PPP2CB (protein phosphatase 2 catalytic subunit beta)
- SCAMP2 (secretory carrier membrane protein 2)
- SLC6A4 (solute carrier family 6 member 4)
- STX1A (syntaxin 1A)
- TGFB1I1 (transforming growth factor beta 1 induced transcript 1)
- TPH2 (tryptophan hydroxylase 2)
